Gene set: MHH-ES-1
Species: Homo sapiens
Database: Enrichr library DepMap CRISPR GeneDependency CellLines 2023
Set type: genes whose CRISPR knockout reduces the fitness of a cancer cell line
Resource: https://depmap.org/

Genes (436):
CIP2A TRIM28 CIT DNLZ ERAL1 AVPR1A MRPS25 ADAT3 UBE4B RPS10 MRPS2 DMRTB1 EGR2 FAM168A CEP131 EEFSEC RPUSD4 SFR1 STN1 RBM10 PPIH MZT2A RBM4B OR4D9 CENPP
DDX28 LARS2 ZNF622 TMEM242 INTS4 COQ2 RPL35A GCSH RNF168 STT3A EEF1A1 CNPY2 NACA2 XAGE3 CFDP1 HEATR6 MRM2 SETDB1 UTP14A MRPS18B RTRAF PITRM1 DUXA RPL13A NUP58
ACSL3 H2BC18 POLG FLII FCGR1A JMJD6 OR4C6 MRPL20 TIMM8A KIF2C LCE2C LARP1 USE1 PARS2 CNOT9 MT1A HEMK2 OST4 STOML2 UBE2H TRNAU1AP UCHL5 TXNRD1 REXO2 ODR4
G6PD MRPS17 OR1E2 EMC4 ZEB2 ATP5MG MRPL14 ZNF658 MTIF2 OR6C6 YEATS2 OR52W1 LSM12 OR10H5 TRMT6 SCRN2 RAB6A YTHDF2 IGF1R MRPS31 CIAO2A KRTAP21-1 POLQ LRRC39 YWHAZ
POLR1G MRPL54 ZFC3H1 MICOS10 SEPHS2 SPAG5 APEX2 CAND1 BARD1 SRRM2 FANCM NGLY1 MT2A CCP110 AK2 RARS2 RNF216 BTAF1 LENG8 BCL11B MRPS30 CEP55 HSF1 NDUFB6 DIAPH3
DDA1 FAF2 TAF4 RMND5A RPL36A MRPS26 TWNK C17orf58 MRPL44 ADH5 PTTG1 TOX4 FARS2 SLC25A38 GOLGA6D XRCC2 LENG1 GFM1 MRPL3 KAT7 UQCR11 PSTK KIF22 CPAP ENPP7
DHX35 FOXM1 MRPL17 LAGE3 CXXC1 MRPL47 OR51I2 TUBE1 LIG3 YPEL3 THOC6 MBTPS2 ATP5PF UBA5 DDX19A TECR TRMT61A NSMCE1 RAD51B FLI1 C1QBP GPATCH1 TEFM CEND1 IMMT
TCERG1 MED7 SOCS5 TPRKB MEN1 VDAC2 SNRNP48 RSPH9 OR10C1 ATP5PO DROSHA FUBP1 CPD ATP23 ZCCHC7 NDUFAF4 TRIM11 IGLON5 CD276 PARP1 COXFA4 FURIN MRE11 LIG1 TADA3
DPY30 MRPL12 CITED2 SEC62 SUMO2 NDUFB1 LRRC37A2 PITPNM1 SLC25A5 NSMCE2 CHTF18 COX11 UNC50 MCMBP TUBD1 WDR70 SMS PRORP CENPO CMC1 MARCHF4 CYB5R4 ATP5MGL UQCRQ ETV6
EHMT2 METTL1 KRTAP19-7 SNRPA ANKRD49 HNRNPF MRPL16 KIF14 CIRSR NPM1 BCL2L2 ABRAXAS1 UFM1 YLPM1 FASN AMY2A MIMS1 AARS2 GOT2 C18ORF21 LGALS3BP MT1HL1 GLRX5 ZNF587 SPRR1A
MRPL19 ZC3H13 HNRNPA1 PNKP MTRF1L LCE1F ENSA RPS2 PERP ALG10B SNRPD3 C16orf86 BRIP1 STAG1 RRN3 MED19 VPS36 LLPH FAR2 EIF4H TPH2 HUS1 MXRA7 ENO1 PRKRIP1
SEPSECS SLC25A10 DNAJB6 MRPS33 NIPBL TRIM8 RPL15 DDX1 EP300 RPL6 API5 DEAF1 OR2L3 SLC3A2 KRAS PTDSS1 UBE2V1 RPL23A CHCHD3 ELOF1 SLC25A26 CDIN1 ORC3 PRCC H2AC7
C9orf78 SVBP NFE2L3 CWC25 GLRX3 KDM8 MED10 TSEN34 NFRKB TMEM167A PRDX3 MRPS35 CHTF8 ZC3H3 UBAP2L RBM15 GPI RTTN SLIRP CCDC12 YME1L1 MRPL50 FAAP100 ATP5ME TEN1
ARF1 CTAGE9 SMG1 ZNF143 MEAF6 SSBP3 MED15 SSBP1 ABHD17A COA5 SLC25A51 DCP2 NDUFA3 WAC MYO1H SINHCAF SAR1A RPSA NDE1 RPRD1B EIF4E2 VEZT C2orf68 MRPL24 MT1X
NAMPT MYBL2 SHLD2 POLR1D PTCD1 PDCD6IP COX5B TIMM17A RPL21 BRCA2 PTBP1 MIOS MRPS27 MARCHF5 RNF40 DPH1 FBLIM1 TAF1D PDCL UBALD2 TEDC1 UBE2S CEP97 ZNHIT1 HSD17B10
NSMCE4A TADA2A GNG5 BBLN TEDC2 UQCRB DOLK ARMC5 NSUN4 DICER1 EDC4 MPV17L2 PSMG1 PIK3R4 RPL7L1 PDE12 WDR36 RMND1 AIFM1 BAP1 MRPL18 PTMS SCNM1 RCC1L PARL
PRPF39 TRMT10C WDR59 RANBP1 BMPR1A MRPS6 TTC14 TIMM50 METTL17 MRPL51 SMIM7 HSP90AB1 CENPX CLK2 ZRANB2 ATP5MC1 TIPRL DNAJA1 EIF1AY CEPT1 BET1 MRPL23 DNAJC19 SLC30A9 COX6C
HSD17B12 RABL2A TAPT1 NXT1 ACTR3C DDI2 SPRR1B NDUFB4 GOLGA6B COIL POU2F1
